Organism: Homo sapiens
Source: Probes & Drugs

Targets (20):
- CYP3A4 (cytochrome P450 family 3 subfamily A member 4): biochemical pActivity 4.8
- NFO: biochemical pActivity 5.0
- CSNK1A1 (casein kinase 1 alpha 1): biochemical pActivity 4.1
- THPO (thrombopoietin): biochemical pActivity 6.2
- NPSR1 (neuropeptide S receptor 1): biochemical pActivity 6.4
- CYP2C19 (cytochrome P450 family 2 subfamily C member 19): biochemical pActivity 5.2
- KDM4E (lysine demethylase 4E): biochemical pActivity 4.4
- HSD17B10 (hydroxysteroid 17-beta dehydrogenase 10): biochemical pActivity 4.4
- NFKB1 (nuclear factor kappa B subunit 1): biochemical pActivity 5.05
- CYP1A2 (cytochrome P450 family 1 subfamily A member 2): biochemical pActivity 4.8
- FPR2 (formyl peptide receptor 2): biochemical pActivity 4.62
- CYP2C9 (cytochrome P450 family 2 subfamily C member 9): biochemical pActivity 4.6
- CYP2D6 (cytochrome P450 family 2 subfamily D member 6 (gene/pseudogene)): biochemical pActivity 4.6
- PMP22 (peripheral myelin protein 22): biochemical pActivity 4.17
- TP53 (tumor protein p53): biochemical pActivity 4.9
- APEX1 (apurinic/apyrimidinic endodeoxyribonuclease 1): biochemical pActivity 4.8
- MTOR (mechanistic target of rapamycin kinase): cellular pActivity 4.68
- CALM1 (calmodulin 1): biochemical pActivity 4.62
- FTL (ferritin light chain): biochemical pActivity 4.65
- MYLK (myosin light chain kinase): biochemical pActivity 5.13

Compound: A-3 HYDROCHLORIDE
